positive regulation of 1-phosphatidylinositol 4-kinase activity (GO:0043128)
Homo sapiens, miEAA, GO Annotations indirect mature

microRNAs (23):
- hsa-let-7b-5p
- hsa-miR-101-3p
- hsa-miR-1260b
- hsa-miR-1265
- hsa-miR-155-5p
- hsa-miR-190a-3p
- hsa-miR-3152-3p
- hsa-miR-3937
- hsa-miR-423-5p
- hsa-miR-4493
- hsa-miR-4672
- hsa-miR-4789-5p
- hsa-miR-552-3p
- hsa-miR-5702
- hsa-miR-582-5p
- hsa-miR-605-3p
- hsa-miR-6126
- hsa-miR-6504-3p
- hsa-miR-6768-5p
- hsa-miR-6864-5p
- hsa-miR-769-3p
- hsa-miR-8070
- hsa-miR-8080
